DIENCEPHALON
Homo sapiens, Enrichr library TISSUES Curated 2025

Set type: genes or proteins expressed in a tissue or cell type
Resource: https://tissues.jensenlab.org/Search

Genes (451):
RSRP1, FAM161A, EFTUD2, PTPRA, ARIH2, DDTL, HAGH, BTN3A1, NDUFB6, DPH6, RASL12, MICAL1, SLC38A1, SMAP2, HRH3, NPL, PPP2R2B, ATOSA, GPR61, KISS1R, SNX10, MRPL36, SLC27A4, LGALS3, TMSB4Y,
TMED4, SIAE, TPK1, DYNC1I2, MDGA2, KCNQ3, ZNF691, DMTF1, TRIM36, CHMP2B, PPP2R1B, PRKACB, SLC5A7, RRP12, DUSP22, BDH2, PSMB5, TMEM17, ADI1, CRYZ, MATR3, RGS8, RFXAP, EEF1AKMT4-ECE2, TUBGCP3,
SLC4A11, HADHB, SCYL1, PRKCH, RIMS2, RAD51D, ITGA6, SLC11A2, BEX2, PGM1, ETF1, ABCB1, IGFBP7, BCL7B, NAPB, IL20RB, STXBP3, TCAF2, ALOXE3, PHLDA3, CES4A, SRRT, BICD1, IRAG1, SCG3,
UBE2L3, KIZ, PCDHB6, MIA3, SND1, SNRNP35, PPP2R2C, IFT80, TMEM53, SH2D5, YAP1, CACFD1, PDIA6, STAP1, SRSF8, TMEM165, TLE4, PDLIM2, TBXAS1, MAX, TBCE, ABCC4, RNASEH2A, GAB3, HTR2A,
BCL7A, MAP2K4, RAPGEF3, APLN, LRRN4, TMEM126B, EXOC5, UBE2Q2, CD84, ERGIC1, KCP, ATP6V1H, HP1BP3, SCRN1, SAFB2, WSB1, PPARD, OTOF, HEPN1, PNCK, FGF12, ERICH3, LSM4, ASMT, H2BC9,
GALC, TAFA5, LSM2, NPIPB5, NT5C3A, HEXA, SRSF10, GAS7, SERPINE2, USP8, CACNG5, ATP6AP2, PRKCA, IFI16, POGLUT1, MITF, HCN4, ELAVL4, CCKAR, CSDE1, NXPH3, FYTTD1, CSGALNACT1, GIMAP1, CERS1,
SGPP1, HACE1, LPAR1, PCYT1B, ZNF189, DGKG, RTN4IP1, CAPN12, SDC4, DBNDD2, CHTOP, UIMC1, HSPB8, FAAP20, CGREF1, PPFIA2, FMO1, PITHD1, WAC, BCL11B, FUCA2, GSTO2, CAB39, PARK7, GPC6,
RGS4, SYNPO, LDLR, ECHDC1, MPC2, CDK16, HYI, MINPP1, TMPRSS9, TMEM232, NHLRC1, MYCL, HMGCR, ARV1, STOM, ATP1B2, ACER3, LGALS1, NADK, TRIM6-TRIM34, ZFYVE27, C1GALT1C1, CORO1B, ANKRD50, GEMIN8,
SLC25A37, INO80C, NCBP3, UXT, RAPGEF4, RIMS1, GFAP, PCID2, SCAMP5, NSG2, EPS15L1, CAMK2B, PDE5A, ZSCAN20, COMMD5, SMIM29, TNFSF10, ATP13A2, PRICKLE1, ZC3H15, PLEKHA7, OPALIN, PDE4B, MAP7D2, PLSCR4,
SIRAL2, DPCD, LACTB2, HLCS, SGPP2, AMT, ACOT13, SART3, PTPRN, SLCO2B1, VARS2, UBE2E1, UQCR11, CHORDC1, EML2, CFH, PMCH, OSBP2, RGN, LMTK1, RPP21, ACTR10, SDR39U1, EIF1AX, KLHL13,
POC5, ENOPH1, CLDN2, CCDC82, ARPP21, EIF3M, CRYL1, COX11, WWC1, GPNMB, ESD, PSMD6, TOP3A, SNRPD3, MTMR11, KCNC2, STKLD1, CPOX, CREB3L3, SYT15, EMC7, SECISBP2, KIAA0319, RAB37, PDHA1,
ELOVL4, SCARB2, MYNN, PNPLA7, NDUFB7, NOL4, PIGT, ATXN10, DOCK7, NDRG4, SRARP, PIGG, MCF2, GLMP, LRTM1, FBXL15, RIPK3, DNAJC19, ZFAND6, ELAPOR2, MOBP, PGAP1, SORBS2, RPL19, BUB1B-PAK6,
SOS1, INSYN2A, DLGAP1, GRAMD1B, PHC2, TPST1, PRDX2, TMT1B, GRB7, NEUROD4, TDRKH, JAM3, ARK2C, IL32, CCSAP, MSRA, SOCS5, SNCA, DPP10, SPOCK3, SLC18A3, SLC23A1, ARL3, IL1RAPL2, ISCA1,
RND2, USP46, SLCO1C1, ZNF10, SHANK1, PTP4A1, REPS2, RGS7BP, TGFB2, SLC17A6, NDUFA8, LMBR1, TAGLN3, MAP10, GABRR1, FEM1B, KCNF1, ACTR1A, RBM11, PEBP1, YAF2, MICU1, CSRP1, RBBP5, TGFA,
MRPL57, OGDHL, ERMN, MYCBP2, NKD1, GNAZ, DNAJC6, SAA2, EMC4, CUX1, UCMA, MCL1, GON7, ATP1A3, RAB6A, DAZAP2, SLC25A46, LRRTM3, HYLS1, GABARAP, PNKD, KLHL2, P2RY12, CLPTM1, TMEM11,
SAP18, IRX6, LRP3, ASTE1, SF3B6, NSF, ATP6V1A, NDUFAF2, STRIP1, ERI2, RABAC1, KLF8, VTI1B, DST, PLSCR3, SLC6A13, ZEB1, MAP7, AHCYL1, KLF12, GNPDA1, ZNF286A, CMPK1, PEMT, ATP2C1,
DEF8, AMPD2, ANKS3, SIRPA, ATP11C, MAP3K14, ELAC2, ESM1, LAYN, CENPM, ZNF75D, RTCB, GRAMD2B, LPAR4, SPIRE1, RCN3, ZNF493, ACSS1, SPSB3, RO60, LPIN1, RSU1, MARCHF3, LAMP5, EIF2AK1,
SLC35D1, GARNL3, INSIG2, CCNDBP1, SLC45A3, CABLES1, MFSD12, FAM131B, TIMM17B, ACOX1, TMEM233, ZFC3H1, ZFP1, DEPP1, RFX8, TXNRD1, CD99L2, FAM217B, SULT4A1, CHRNA2, DDX3Y, CX3CR1, ZZEF1, RAB5B, PRUNE2,
LIMA1
